Organism: Xenopus tropicalis
Source: Gene Ontology annotations
Aspect: molecular function
Evidence codes: IEA electronic annotation

Genes annotated directly (1):
- lin7c (lin-7 homolog C): enables, IEA

GO term: L27 domain binding
Binding to a L27 domain of a protein. L27 is composed of conserved negatively charged amino acids and a conserved aromatic amino acid. L27 domains can assemble proteins involved in signaling and establishment and maintenance of cell polarity into complexes by interacting in a heterodimeric manner.
Identifier: GO:0097016
Parent terms: is a protein domain specific binding
